Disease: Speech Sound Disorders
Species: Homo sapiens
Database: DisGeNET, all sources
UMLS: C4019167
Class: Mental or Behavioral Dysfunction

Score below 0.1, mostly text-mined (11):
APOE, FOXP2, CASP3, CTNNB1, LPAR1, PRKCB, KIAA0319, CNTNAP2, NRN1, BCL11A, DYX5
